Gene list: Abnormal Sperm Midpiece Morphology MP:0009831
Species: Mus musculus
Database: Enrichr library MGI Mammalian Phenotype Level 4 2024
Set type: genes associated with a phenotype
Resource: http://www.informatics.jax.org/

Genes (56):
- Ncoa5 (nuclear receptor coactivator 5)
- Cfap44 (cilia and flagella associated protein 44)
- Lrp8 (low density lipoprotein receptor-related protein 8, apolipoprotein e receptor)
- Kcng4 (potassium voltage-gated channel, subfamily G, member 4)
- Tulp2 (TUB like protein 2)
- Cfap157 (cilia and flagella associated protein 157)
- Poc1b (POC1 centriolar protein B)
- Acrbp (proacrosin binding protein)
- Dpy19l2 (dpy-19 like 2)
- Spag6 (sperm associated antigen 6)
- Slc26a8 (solute carrier family 26, member 8)
- Gsk3a (glycogen synthase kinase 3 alpha)
- Cox7b2 (cytochrome c oxidase subunit 7B2)
- Ttc21a (tetratricopeptide repeat domain 21A)
- Arl2bp (ADP-ribosylation factor-like 2 binding protein)
- Ttll1 (tubulin tyrosine ligase-like 1)
- Pip5k1a (phosphatidylinositol-4-phosphate 5-kinase, type 1 alpha)
- Odf2 (outer dense fiber of sperm tails 2)
- Gk2 (glycerol kinase 2)
- Actl7b (actin-like 7b)
- Cmtm4 (CKLF-like MARVEL transmembrane domain containing 4)
- Eno4 (enolase 4)
- Tmf1 (TATA element modulatory factor 1)
- Ube2b (ubiquitin-conjugating enzyme E2B)
- Brwd1 (bromodomain and WD repeat domain containing 1)
- Odf1 (outer dense fiber of sperm tails 1)
- Ttc29 (tetratricopeptide repeat domain 29)
- Baz1a (bromodomain adjacent to zinc finger domain 1A)
- Nectin2 (nectin cell adhesion molecule 2)
- Tsks (testis-specific serine kinase substrate)
- Fbxo24 (F-box protein 24)
- Ppp1cc (protein phosphatase 1 catalytic subunit gamma)
- Gorasp2 (golgi reassembly stacking protein 2)
- Cfap69 (cilia and flagella associated protein 69)
- Cep78 (centrosomal protein 78)
- AU040320 (expressed sequence AU040320)
- Brdt (bromodomain, testis-specific)
- Gpx4 (glutathione peroxidase 4)
- Nsun7 (NOL1/NOP2/Sun domain family, member 7)
- Tpte (transmembrane phosphatase with tensin homology)
- Dnah2 (dynein, axonemal, heavy chain 2)
- Ppp3r2 (protein phosphatase 3, regulatory subunit B, alpha isoform (calcineurin B, type II))
- Tssk3 (testis-specific serine kinase 3)
- Ccdc62 (coiled-coil domain containing 62)
- Tnp2 (transition protein 2)
- Tekt4 (tektin 4)
- Selenop (selenoprotein P)
- Kpna2 (karyopherin subunit alpha 2)
- Dcaf17 (DDB1 and CUL4 associated factor 17)
- Prm2 (protamine 2)
- Spata6 (spermatogenesis associated 6)
- Pfn4 (profilin family, member 4)
- Sypl1 (synaptophysin like 1)
- Cetn1 (centrin 1)
- Ppp3cc (protein phosphatase 3, catalytic subunit, gamma isoform)
- Mtmr14 (myotubularin related protein 14)
